cerebellum external granule cell layer
Mus musculus, Alliance of Genome Resources curated wild-type expression

Identifier: EMAPA:35216
Parent terms: part of cerebellum granule cell layer
Aspect: anatomical structure

Genes expressed here (384):
- Zfp24 (zinc finger protein 24): (TS28, RNA in situ) PMID:15226823
- Dag1: (TS28, RNA in situ) PMID:12670716; (TS28, immunohistochemistry) PMID:12670716; 1 more
- Bcat1: (TS27, RNA in situ) PMID:17150414; (TS28, RNA in situ) PMID:17150414
- Adgrl1: (TS28, RNA in situ) PMID:28018171
- Pafah1b2: (TS28, RNA in situ) PMID:22522921
- Zic2: (TS24, RNA in situ) PMID:11756505
- Smad7: (TS27, RNA in situ) PMID:21795538
- Rbpms: (TS28, RNA in situ) PMID:15226823
- Podxl: (TS27, RNA in situ) PMID:15661640; (TS28, RNA in situ) PMID:15661640
- Ccnd3: (TS28, RNA in situ) PMID:12502747
- Cln5: (TS26, immunohistochemistry) PMID:25303899; (TS28, RNA in situ) PMID:15207259; 2 more
- Smn1: (TS28, RNA in situ) PMID:15226823
- Gramd4 (GRAM domain containing 4): (TS28, RNA in situ) PMID:15226823
- Mycl: (TS28, RNA in situ) PMID:15618518
- Xist: (TS28, RNA in situ) PMID:15226823
- Phc2: (TS27, RNA in situ) PMID:15580621; (TS28, RNA in situ) PMID:15580621
- Wdr62: (TS28, RNA in situ) PMID:20729831
- Pip5k1a (phosphatidylinositol-4-phosphate 5-kinase, type 1 alpha): (TS28, RNA in situ) PMID:15018809
- Srgap3: (TS28, RNA in situ) PMID:19137586; (TS27, RNA in situ) PMID:19137586
- Diaph1 (diaphanous related formin 1): (TS27, RNA in situ) PMID:24781755; (TS28, RNA in situ) PMID:24781755
- Hdac1: (TS28, immunohistochemistry) PMID:18651664
- Gsx1 (GS homeobox 1): (TS28, RNA in situ) PMID:15618518
- Neurod1 (neurogenic differentiation 1): (TS28, RNA in situ) PMID:15618518; (TS27, knock-in reporter) PMID:16368089; 4 more
- Selenom: (TS27, RNA in situ) PMID:21795538
- Etv4: (TS27, RNA in situ) PMID:19544582
- Ctnnb1: (TS28, immunohistochemistry) PMID:31586559
- Vangl2: (TS28, RNA in situ) PMID:16487141; (TS27, RNA in situ) PMID:16487141
- Vangl1: (TS28, RNA in situ) PMID:16487141
- Esr1: (TS28, RNA in situ) PMID:15226823
- Tspan5: (TS28, RNA in situ) PMID:11472858; (TS27, RNA in situ) PMID:11472858
- Rgma: (TS28, immunohistochemistry) PMID:23457482; (TS24, immunohistochemistry) PMID:23457482
- Llgl1: (TS28, immunohistochemistry) PMID:25050931
- Ddr1: (TS28, RNA in situ) PMID:15226823
- Nhlh1: (TS27, RNA in situ) PMID:8989525; (TS28, knock-in reporter) PMID:17004922; 1 more
- Esrrb: (TS28, RNA in situ) PMID:15226823
- Rplp2: (TS28, RNA in situ) PMID:15226823
- E2f1: (TS28, RNA in situ) PMID:15618518
- Ptch1: (TS27, RNA in situ) PMID:25528224
- Cops6: (TS28, RNA in situ) PMID:15226823
- Yap1: (TS28, immunohistochemistry) PMID:31586559; (TS27, immunohistochemistry) PMID:31586559; 1 more
- Tbata: (TS28, RNA in situ) PMID:17961552; (TS28, immunohistochemistry) PMID:17961552; 2 more
- Snx3: (TS28, RNA in situ) PMID:20817026
- Ccm2: (TS28, RNA in situ) PMID:16455310
- Miat: (TS28, RNA in situ) PMID:15226823
- Pcdhga1: (TS28, RNA in situ) PMID:15964765
- Ets2 (Ets proto-oncogene 2, transcription factor): (TS28, RNA in situ) PMID:15618518
- Hmgn2: (TS28, RNA in situ) PMID:15618518
- Msi1: (TS27, immunohistochemistry) PMID:11588182
- Sem1: (TS28, RNA in situ) PMID:15226823
- Fgf9: (TS28, RNA in situ) PMID:19544582; (TS27, RNA in situ) PMID:19544582; 1 more
- Msh6: (TS27, RNA in situ) PMID:8812455
- Ttyh1: (TS28, RNA in situ) PMID:15226823
- Nfib: (TS28, RNA in situ) PMID:15618518; (TS28, RNA in situ) PMID:37365500
- Lhx2: (TS28, RNA in situ) PMID:10330499
- Insm1: (TS28, RNA in situ) PMID:18205207
- Fgf1: (TS24, RNA in situ) PMID:19544582; (TS27, RNA in situ) PMID:19544582; 1 more
- Rnf167: (TS28, RNA in situ) PMID:15226823
- Hdgfl2 (HDGF like 2): (TS28, RNA in situ) PMID:15226823
- Slc30a3: (TS27, RNA in situ) PMID:12401442; (TS28, RNA in situ) PMID:12401442
- Cdkl5: (TS28, RNA in situ) PMID:15917271
- Tlx3 (T cell leukemia, homeobox 3): (TS28, RNA in situ) PMID:15618518
- Bcar1: (TS28, RNA in situ) PMID:15226823; (TS28, RNA in situ) PMID:18603407; 2 more
- En1: (TS25, RNA in situ) PMID:20181585
- Hivep2: (TS28, RNA in situ) PMID:14624490
- Hs6st2: (TS28, RNA in situ) PMID:15944372
- Bmp4 (bone morphogenetic protein 4): (TS27, RNA in situ) PMID:25528224
- Reln: (TS27, RNA in situ) PMID:16193498; (TS27, RNA in situ) PMID:9182958; 5 more
- Ppp1r14b: (TS28, RNA in situ) PMID:15226823
- Pdcd10: (TS28, RNA in situ) PMID:16455310
- Cln3: (TS28, immunohistochemistry) PMID:25303899; (TS28, RNA in situ) PMID:25303899; 1 more
- Alyref: (TS27, RNA in situ) PMID:16033648
- Pikfyve: (TS28, RNA in situ) PMID:15018809
- Rxra: (TS28, RNA in situ) PMID:8901052
- Klf7: (TS27, RNA in situ) PMID:21795538
- Tac1: (TS28, RNA in situ) PMID:15226823
- Zfp41: (TS28, RNA in situ) PMID:15226823
- Fgf10: (TS28, RNA in situ) PMID:19544582; (TS24, RNA in situ) PMID:19544582; 1 more
- Med1 (mediator complex subunit 1): (TS25, RNA in situ) PMID:12270043; (TS26, RNA in situ) PMID:12270043; 1 more
- Celsr2: (TS28, RNA in situ) PMID:11850187
- Pitrm1 (pitrilysin metallepetidase 1): (TS23, RNA in situ) PMID:19877269
- Fgfr1: (TS24, RNA in situ) PMID:19544582; (TS27, RNA in situ) PMID:19544582; 1 more
- Tpp1: (TS26, immunohistochemistry) PMID:25303899; (TS28, immunohistochemistry) PMID:25303899
- Mllt3: (TS27, knock-in reporter) PMID:19000783
- Ube2e1: (TS24, RNA in situ) PMID:22783725
- Zfp57: (TS28, RNA in situ) PMID:15226823
- Fgf6 (fibroblast growth factor 6): (TS24, RNA in situ) PMID:19544582; (TS28, RNA in situ) PMID:19544582; 1 more
- Ilf3: (TS28, RNA in situ) PMID:15226823
- Dvl2: (TS28, RNA in situ) PMID:16487141
- Slc2a4: (TS28, RNA in situ) PMID:10965149
- Cul5: (TS28, knock-in reporter) PMID:30269386; (TS27, knock-in reporter) PMID:30269386
- Barhl1: (TS27, knock-in reporter) PMID:15044550; (TS24, knock-in reporter) PMID:15044550; 5 more
- Ccnd2 (cyclin D2): (TS28, RNA in situ) PMID:12502747; (TS28, RNA in situ) PMID:7965043; 1 more
- Unc5c: (TS24, RNA in situ) PMID:23457482; (TS28, RNA in situ) PMID:23457482; 1 more
- Foxm1: (TS28, RNA in situ) PMID:15618518
- Ncam1: (TS28, RNA in situ) PMID:16687575
- Sema6a: (TS27, immunohistochemistry) PMID:19063725; (TS25, immunohistochemistry) PMID:19063725; 2 more
- Arln: (TS28, RNA in situ) PMID:15226823
- Plk1: (TS28, RNA in situ) PMID:15226823
- Pafah1b1: (TS28, RNA in situ) PMID:22522921
- Efnb1: (TS27, immunohistochemistry) PMID:10495276
- Notch2 (notch 2): (TS28, RNA in situ) PMID:11545715; (TS27, RNA in situ) PMID:11545715
- Scp2: (TS28, RNA in situ) PMID:15226823
- Uhrf1: (TS28, RNA in situ) PMID:15618518
- Lrrk2: (TS26, RNA in situ) PMID:20403420; (TS27, RNA in situ) PMID:20403420
- Adar: (TS28, RNA in situ) PMID:15226823
- Cntn6: (TS28, RNA in situ) PMID:28018171
- Phactr4: (TS27, RNA in situ) PMID:22766235
- Cdh4: (TS28, RNA in situ) PMID:15226823
- Mxd3: (TS28, RNA in situ) PMID:15618518
- Ubtf: (TS28, RNA in situ) PMID:15618518
- Nme1: (TS27, RNA in situ) PMID:17033939
- Coro1c: (TS28, immunohistochemistry) PMID:15813925; (TS27, immunohistochemistry) PMID:15813925
- Kcnj9: (TS28, RNA in situ) PMID:8630252
- Inpp5f: (TS25, RNA in situ) PMID:21424340; (TS26, RNA in situ) PMID:21424340; 2 more
- Mirlet7d: (TS27, RNA in situ) PMID:31653921; (TS24, RNA in situ) PMID:31653921
- Oc90: (TS28, RNA in situ) PMID:15226823
- Prune1: (TS27, RNA in situ) PMID:17033939
- Nsd1: (TS28, RNA in situ) PMID:15226823
- Pip4k2b (phosphatidylinositol-5-phosphate 4-kinase, type II, beta): (TS28, RNA in situ) PMID:15018809
- Fgf14: (TS28, RNA in situ) PMID:10640713; (TS27, RNA in situ) PMID:10640713
- Ephb1: (TS28, RNA in situ) PMID:7609620
- Mmp17: (TS27, knock-in reporter) PMID:28926609
- Nwd1: (TS28, immunohistochemistry) PMID:30004576
- Barhl2: (TS27, RNA in situ) PMID:14998930
- Mpp4 (membrane protein, palmitoylated 4 (MAGUK p55 subfamily member 4)): (TS28, RNA in situ) PMID:15226823
- Tnk2 (tyrosine kinase, non-receptor, 2): (TS28, RNA in situ) PMID:16052498; (TS28, RNA in situ) PMID:16750431; 2 more
- Nxnl1: (TS28, RNA in situ) PMID:15226823
- E2f2: (TS28, RNA in situ) PMID:15618518
- Ager: (TS24, immunohistochemistry) PMID:19679874
- Fgfr4: (TS28, RNA in situ) PMID:19544582; (TS27, RNA in situ) PMID:19544582; 1 more
- Pitpnc1: (TS28, RNA in situ) PMID:12562526
- Wiz: (TS28, RNA in situ) PMID:9795207
- Ptbp1: (TS28, RNA in situ) PMID:11231079; (TS27, RNA in situ) PMID:16033648; 1 more
- Leng8: (TS28, RNA in situ) PMID:15226823
- Zfp768: (TS28, RNA in situ) PMID:15226823
- Krit1 (KRIT1, ankyrin repeat containing): (TS28, RNA in situ) PMID:16455310
- Neo1: (TS27, RNA in situ) PMID:15044550; (TS24, immunohistochemistry) PMID:23457482; 3 more
- Sema4f: (TS27, RNA in situ) PMID:21945643
- Ccna2: (TS27, immunohistochemistry) PMID:20863901
- Btf3: (TS28, RNA in situ) PMID:15226823
- Ddah1: (TS28, RNA in situ) PMID:15226823
- Fzd3: (TS28, RNA in situ) PMID:16487141
- Srgap1: (TS28, RNA in situ) PMID:19137586; (TS27, RNA in situ) PMID:19137586
- Ccnd1: (TS28, RNA in situ) PMID:12441288; (TS28, RNA in situ) PMID:12502747; 1 more
- Atm: (TS28, RNA in situ) PMID:9697112
- Mxi1: (TS28, RNA in situ) PMID:15618518
- Ogdh: (TS28, RNA in situ) PMID:16901643
- Cacng4: (TS28, RNA in situ) PMID:15226823
- Trp53: (TS28, immunohistochemistry) PMID:11517258
- Unc5b: (TS24, RNA in situ) PMID:23457482; (TS27, RNA in situ) PMID:15044550; 1 more
- Ppp2r5a: (TS28, RNA in situ) PMID:15226823
- Rgmb: (TS24, immunohistochemistry) PMID:23457482; (TS28, immunohistochemistry) PMID:23457482; 2 more
- Fgf5 (fibroblast growth factor 5): (TS27, RNA in situ) PMID:19544582
- Dclk1: (TS28, immunohistochemistry) PMID:11124993
- Prox1 (prospero homeobox 1): (TS28, immunohistochemistry) PMID:17117441; (TS26, RNA in situ) PMID:17117441; 3 more
- Cux2: (TS24, immunohistochemistry) PMID:27198720; (TS25, immunohistochemistry) PMID:27198720
- Upf3b: (TS27, RNA in situ) PMID:23821644; (TS28, RNA in situ) PMID:23821644
- Gas1: (TS26, immunohistochemistry) PMID:34767969
- Etv5: (TS27, RNA in situ) PMID:19544582
- AI426330: (TS28, RNA in situ) PMID:15226823
- Cd47: (TS28, immunohistochemistry) PMID:25288019; (TS28, RNA in situ) PMID:25288019
- Otx2: (TS28, immunohistochemistry) PMID:8887325; (TS28, RNA in situ) PMID:15226823; 3 more
- Fgf22: (TS28, RNA in situ) PMID:19544582
- Pip5k1c: (TS28, RNA in situ) PMID:15018809
- Ckap2l: (TS28, immunohistochemistry) PMID:24260314
- Celsr1: (TS28, RNA in situ) PMID:11850187
- Cdkn1b: (TS27, immunohistochemistry) PMID:20863901; (TS27, immunohistochemistry) PMID:38251865; 2 more
- Eef2k: (TS28, RNA in situ) PMID:12213630
- Gnai2: (TS27, immunohistochemistry) PMID:11685543; (TS28, immunohistochemistry) PMID:11685543
- Pcna: (TS24, immunohistochemistry) PMID:31586559; (TS27, immunohistochemistry) PMID:20863901; 5 more
- Six3: (TS28, RNA in situ) PMID:15226823
- Pip4k2a: (TS28, RNA in situ) PMID:15018809
- Ddo: (TS28, RNA in situ) PMID:15226823
- Pals1: (TS28, immunohistochemistry) PMID:31586559
- Tmem176b: (TS28, RNA in situ) PMID:16814752; (TS26, RNA in situ) PMID:16814752; 1 more
- Plag1: (TS28, RNA in situ) PMID:16193498; (TS27, RNA in situ) PMID:16193498
- Smarca5: (TS27, RNA in situ) PMID:11359880
- Abhd14a: (TS25, RNA in situ) PMID:14667578; (TS25, immunohistochemistry) PMID:14667578
- Asf1b (anti-silencing function 1B histone chaperone): (TS28, RNA in situ) PMID:15618518
- Arf6: (TS27, RNA in situ) PMID:15836626; (TS28, RNA in situ) PMID:15836626
- Meis1: (TS28, RNA in situ) PMID:15618518
- Pnisr: (TS28, RNA in situ) PMID:15226823
- Tgfa: (TS28, immunohistochemistry) PMID:15652357
- Ezr: (TS28, RNA in situ) PMID:23229862; (TS27, RNA in situ) PMID:15465499
- Pax6: (TS25, immunohistochemistry) PMID:24466353; (TS27, immunohistochemistry) PMID:28768156; 14 more
- Tsc22d4: (TS28, RNA in situ) PMID:15895388
- Fam169a (family with sequence similarity 169, member A): (TS28, RNA in situ) PMID:15226823
- Mycn: (TS27, RNA in situ) PMID:12441288; (TS28, RNA in situ) PMID:12441288; 2 more
- Rcor2 (REST corepressor 2): (TS27, RNA in situ) PMID:11578870
- Cadm1: (TS27, RNA in situ) PMID:11711859; (TS26, RNA in situ) PMID:11711859
- Map2k4: (TS28, RNA in situ) PMID:10095085
- Ezh2: (TS28, immunohistochemistry) PMID:25370275; (TS24, immunohistochemistry) PMID:25370275
- Apc2: (TS28, RNA in situ) PMID:15018807; (TS27, RNA in situ) PMID:15018807
- Cited1: (TS27, RNA in situ) PMID:17047318; (TS28, RNA in situ) PMID:17047318
- Zbtb20: (TS28, immunohistochemistry) PMID:11744704
- Fgf2: (TS27, RNA in situ) PMID:19544582
- Arnt: (TS27, RNA in situ) PMID:12502753
- Pdgfc: (TS23, knock-in reporter) PMID:35876806; (TS24, knock-in reporter) PMID:35876806; 1 more
- Ncapd2: (TS28, RNA in situ) PMID:15226823
- Rassf4: (TS27, RNA in situ) PMID:21795538
- Fgfrl1: (TS28, RNA in situ) PMID:19544582; (TS24, RNA in situ) PMID:19544582; 1 more
- Ndst3: (TS28, RNA in situ) PMID:15944372
- Birc5: (TS28, RNA in situ) PMID:15226823
- Pax3: (TS28, RNA in situ) PMID:15618518
- Rbfox3: (TS28, immunohistochemistry) PMID:24260314; (TS28, immunohistochemistry) PMID:25050931; 1 more
- Sfpq: (TS27, RNA in situ) PMID:16033648
- Litaf: (TS28, RNA in situ) PMID:15226823
- Snca: (TS27, immunohistochemistry) PMID:19885730; (TS24, immunohistochemistry) PMID:19885730; 1 more
- B930025B16Rik: (TS28, RNA in situ) PMID:15226823
- Trim8: (TS28, RNA in situ) PMID:15618518
- Gnaz: (TS28, immunohistochemistry) PMID:11685543; (TS27, immunohistochemistry) PMID:11685543
- Fgfr2 (fibroblast growth factor receptor 2): (TS27, RNA in situ) PMID:19544582; (TS28, RNA in situ) PMID:19544582; 1 more
- 4933409K07Rik: (TS28, RNA in situ) PMID:16901643
- Met: (TS28, immunohistochemistry) PMID:12397180
- Celsr3 (cadherin, EGF LAG seven-pass G-type receptor 3): (TS27, RNA in situ) PMID:16487141; (TS27, RNA in situ) PMID:11850187; 2 more
- Numbl: (TS28, RNA in situ) PMID:11922143
- Fgf15: (TS28, RNA in situ) PMID:19544582
- Cdk2: (TS27, immunohistochemistry) PMID:20863901
- Dsn1: (TS28, RNA in situ) PMID:15226823
- Rere: (TS28, immunohistochemistry) PMID:24466353; (TS25, immunohistochemistry) PMID:24466353
- Prickle2: (TS27, RNA in situ) PMID:16487141; (TS28, RNA in situ) PMID:16487141
- Hs3st1: (TS28, RNA in situ) PMID:15944372; (TS27, RNA in situ) PMID:15944372
- Ptbp2: (TS27, RNA in situ) PMID:11231079
- Fgf8: (TS24, knock-in reporter) PMID:19544582; (TS24, RNA in situ) PMID:19544582; 3 more
- Aurkb: (TS28, RNA in situ) PMID:15226823
- Pip4k2c: (TS28, RNA in situ) PMID:15018809
- Pcdhgc3: (TS28, RNA in situ) PMID:15964765
- Son: (TS27, RNA in situ) PMID:16033648
- Hes6: (TS28, RNA in situ) PMID:19968968
- Ccne1: (TS27, immunohistochemistry) PMID:20863901
- Ntn1: (TS27, RNA in situ) PMID:15044550
- Prickle1: (TS28, RNA in situ) PMID:16487141
- Tubg2: (TS28, immunohistochemistry) PMID:35259752
- Ldlr: (TS28, immunohistochemistry) PMID:21518694; (TS28, RNA in situ) PMID:21518694
- Cep152: (TS28, immunohistochemistry) PMID:35259752
- Tubg1: (TS28, immunohistochemistry) PMID:35259752
- Gnaq: (TS28, immunohistochemistry) PMID:11685543
- Rpsa: (TS28, RNA in situ) PMID:15226823
- Plp1: (TS25, immunohistochemistry) PMID:12966208; (TS28, immunohistochemistry) PMID:12966208
- Ret: (TS28, RNA in situ) PMID:15618518
- Mef2d: (TS28, RNA in situ) PMID:8614558
- Arnt2: (TS27, RNA in situ) PMID:12502753
- Hdac2 (histone deacetylase 2): (TS28, RNA in situ) PMID:15618518; (TS28, immunohistochemistry) PMID:18651664
- Septin4: (TS28, RNA in situ) PMID:15226823
- Elmo1: (TS27, RNA in situ) PMID:16443196; (TS28, RNA in situ) PMID:31521773
- Ap4m1: (TS26, RNA in situ) PMID:19559397; (TS28, RNA in situ) PMID:19559397
- Pip5k1b: (TS28, RNA in situ) PMID:15018809
- Inka2: (TS28, RNA in situ) PMID:26292052; (TS24, RNA in situ) PMID:26292052
- Six5: (TS28, RNA in situ) PMID:15618518
- Hmgb2: (TS28, RNA in situ) PMID:15618518
- Fam53b: (TS28, RNA in situ) PMID:15226823
- Cbln1: (TS27, RNA in situ) PMID:16930405
- Zic4: (TS27, RNA in situ) PMID:15895369
- Brpf1: (TS27, knock-in reporter) PMID:24646517
- Kcnj3: (TS28, RNA in situ) PMID:8630252
- Rfc1: (TS28, RNA in situ) PMID:15226823
- Mycbp2: (TS27, RNA in situ) PMID:12036515; (TS28, RNA in situ) PMID:12036515
- Trpm3: (TS28, RNA in situ) PMID:15226823
- Tead2: (TS28, RNA in situ) PMID:15618518
- Farp2: (TS24, RNA in situ) PMID:12935915; (TS28, RNA in situ) PMID:12935915; 2 more
- Btbd17: (TS28, RNA in situ) PMID:15226823
- Nes: (TS28, immunohistochemistry) PMID:24260314; (TS28, RNA in situ) PMID:15226823
- C1ql1: (TS27, RNA in situ) PMID:20525073; (TS28, RNA in situ) PMID:20525073
- Efnb3: (TS27, immunohistochemistry) PMID:10495276
- Tgif1: (TS28, RNA in situ) PMID:8901052; (TS27, RNA in situ) PMID:8901052; 1 more
- Atf5: (TS24, immunohistochemistry) PMID:22095825; (TS25, immunohistochemistry) PMID:22095825; 2 more
- Pomgnt1: (TS28, RNA in situ) PMID:12670716
- Nfic: (TS28, RNA in situ) PMID:15618518
- Efnb2: (TS27, immunohistochemistry) PMID:10495276; (TS27, RNA in situ) PMID:15044550
- Efcab14: (TS28, RNA in situ) PMID:15226823
- Fgf18: (TS28, RNA in situ) PMID:19544582
- Pqbp1: (TS28, RNA in situ) PMID:16190883; (TS27, RNA in situ) PMID:16190883
- Tcf7l2: (TS28, RNA in situ) PMID:15618518
- M6pr: (TS25, RNA in situ) PMID:1319896
- Trnp1: (TS28, RNA in situ) PMID:15226823
- Pwp1: (TS28, RNA in situ) PMID:15226823
- Sema6c: (TS28, RNA in situ) PMID:17029982
- Nbn: (TS27, RNA in situ) PMID:10915761
- Ccdc47: (TS28, RNA in situ) PMID:15226823
- Pmm1: (TS27, immunohistochemistry) PMID:16115222
- Maco1: (TS25, RNA in situ) PMID:15255972
- Traip: (TS28, RNA in situ) PMID:15226823
- Rab15: (TS27, RNA in situ) PMID:21795538
- Elf2: (TS28, RNA in situ) PMID:15618518
- Plagl2: (TS28, RNA in situ) PMID:16193498; (TS27, RNA in situ) PMID:16193498
- Gli2: (TS28, RNA in situ) PMID:15618518
- Pitpnm1: (TS28, RNA in situ) PMID:12562526
- Id1: (TS28, RNA in situ) PMID:15226823
- Septin5 (septin 5): (TS28, RNA in situ) PMID:15226823
- Snrpe: (TS27, RNA in situ) PMID:16033648
- Isl2: (TS28, RNA in situ) PMID:15618518
- Tubb5: (TS28, RNA in situ) PMID:15226823
- Scarb2: (TS28, RNA in situ) PMID:15226823
- Araf: (TS28, RNA in situ) PMID:15226823
- Sox11: (TS28, RNA in situ) PMID:10925158; (TS24, RNA in situ) PMID:9632656; 2 more
- Thbs3: (TS26, immunohistochemistry) PMID:8288588
- Hs3st4: (TS27, RNA in situ) PMID:15944372; (TS28, RNA in situ) PMID:15944372
- Zfp423: (TS27, knock-in reporter) PMID:17524391; (TS23, knock-in reporter) PMID:17524391; 1 more
- Tmem59l (transmembrane protein 59-like): (TS28, RNA in situ) PMID:15226823
- Ppp4c: (TS28, RNA in situ) PMID:15226823
- Hnrnpl (heterogeneous nuclear ribonucleoprotein L): (TS27, RNA in situ) PMID:16033648
- Pou2f1: (TS28, RNA in situ) PMID:15618518
- Kdm6b: (TS28, RNA in situ) PMID:25370275
- Lhx1: (TS28, RNA in situ) PMID:15618518
- Mllt11: (TS26, RNA in situ) PMID:38509451; (TS26, knock-in reporter) PMID:38509451; 1 more
- Socs2: (TS28, RNA in situ) PMID:10867663; (TS27, RNA in situ) PMID:10867663
- Cga: (TS28, RNA in situ) PMID:15226823
- Fgf4: (TS28, RNA in situ) PMID:19544582; (TS27, RNA in situ) PMID:19544582; 1 more
- Atoh1: (TS27, knock-in reporter) PMID:19782676; (TS27, RNA in situ) PMID:21419114; 12 more
- Cdh2: (TS28, RNA in situ) PMID:16687575; (TS28, immunohistochemistry) PMID:31586559
- Myh10 (myosin, heavy polypeptide 10, non-muscle): (TS28, immunohistochemistry) PMID:31586559
- Lepr: (TS26, RNA in situ) PMID:10854577; (TS27, RNA in situ) PMID:10854577; 1 more
- Dvl3: (TS27, RNA in situ) PMID:16487141; (TS28, RNA in situ) PMID:16487141
- Galnt17: (TS28, RNA in situ) PMID:7808217
- Gldc: (TS28, RNA in situ) PMID:15226823
- Astn2 (astrotactin 2): (TS28, RNA in situ) PMID:20573900
- Ttc9b: (TS28, RNA in situ) PMID:15226823
- Hey1: (TS23, RNA in situ) PMID:10403790
- Dner (delta/notch-like EGF repeat containing): (TS28, immunohistochemistry) PMID:11950833
- Gnao1: (TS28, immunohistochemistry) PMID:11685543; (TS27, immunohistochemistry) PMID:11685543
- Nhlh2: (TS28, RNA in situ) PMID:15618518
- Hmgb1: (TS28, RNA in situ) PMID:15226823; (TS28, RNA in situ) PMID:15618518
- C030029H13Rik: (TS28, RNA in situ) PMID:16901643
- Mef2a: (TS28, immunohistochemistry) PMID:9013788
- Nav2: (TS25, RNA in situ) PMID:32081718; (TS25, RNA in situ) PMID:21419114; 4 more
- Nfia: (TS28, RNA in situ) PMID:15618518
- Ncoa1: (TS28, RNA in situ) PMID:15618518
- Tfam: (TS28, RNA in situ) PMID:15618518
- Atp2b2: (TS26, RNA in situ) PMID:10434059
- Magi3: (TS28, immunohistochemistry) PMID:15652357
- Chaf1b: (TS28, RNA in situ) PMID:15226823
- Kif3c: (TS28, RNA in situ) PMID:11331403
- Hs6st3: (TS27, RNA in situ) PMID:15944372
- Mki67 (antigen identified by monoclonal antibody Ki 67): (TS25, immunohistochemistry) PMID:22095825; (TS27, immunohistochemistry) PMID:22095825; 7 more
- Fkbp3: (TS27, RNA in situ) PMID:15908283
- Melk: (TS28, RNA in situ) PMID:16061694
- Cadps2: (TS28, RNA in situ) PMID:17428348; (TS28, RNA in situ) PMID:14715936; 1 more
- Ntrk3: (TS27, immunohistochemistry) PMID:16368089; (TS28, immunohistochemistry) PMID:16368089
- Fgf3: (TS28, RNA in situ) PMID:19544582
- Tacc3: (TS27, RNA in situ) PMID:11025203; (TS28, RNA in situ) PMID:11025203; 1 more
- Trim59: (TS28, RNA in situ) PMID:15618518
- Cd63: (TS28, RNA in situ) PMID:15226823
- Dcc: (TS27, RNA in situ) PMID:15044550
- H2ax: (TS28, RNA in situ) PMID:15226823
- Arhgap11a: (TS28, RNA in situ) PMID:15226823
- Notch1: (TS28, RNA in situ) PMID:15226823
- Tuba8: (TS28, RNA in situ) PMID:19896110
- Tcf12: (TS24, RNA in situ) PMID:10548422; (TS25, RNA in situ) PMID:10548422; 2 more
- Hnrnpa1: (TS27, RNA in situ) PMID:16033648
- Unc5a: (TS24, RNA in situ) PMID:23457482
- Pcdhgb4: (TS28, RNA in situ) PMID:15964765
- Sox4: (TS28, RNA in situ) PMID:15618518; (TS28, RNA in situ) PMID:10925158; 1 more
- Sin3b: (TS28, RNA in situ) PMID:15226823
- Dvl1: (TS28, RNA in situ) PMID:16487141
- Plagl1: (TS26, immunohistochemistry) PMID:21592321; (TS27, RNA in situ) PMID:16193498; 5 more
- Hs3st2: (TS28, RNA in situ) PMID:15944372; (TS27, RNA in situ) PMID:15944372
- Cd72: (TS28, RNA in situ) PMID:14534257
- Smu1: (TS28, RNA in situ) PMID:15226823
- Fktn: (TS24, immunohistochemistry) PMID:15351499; (TS28, RNA in situ) PMID:12670716
- Diras2: (TS28, RNA in situ) PMID:15226823
- Syk: (TS28, immunohistochemistry) PMID:28768156
- Pmm2: (TS27, immunohistochemistry) PMID:16115222
- Cntn2: (TS27, immunohistochemistry) PMID:8089271; (TS28, immunohistochemistry) PMID:25288019; 2 more
- Pcsk9 (proprotein convertase subtilisin/kexin type 9): (TS28, RNA in situ) PMID:21518694
- Adk: (TS28, immunohistochemistry) PMID:33863781; (TS27, immunohistochemistry) PMID:33863781
- Kcnj6: (TS27, immunohistochemistry) PMID:23261870; (TS28, RNA in situ) PMID:8630252; 2 more
- Suz12: (TS28, knock-in reporter) PMID:19535498; (TS28, RNA in situ) PMID:15226823
- Rnd3: (TS28, knock-in reporter) PMID:21552537
- Gli1: (TS26, RNA in situ) PMID:34767969; (TS28, RNA in situ) PMID:12441288
- Anp32a: (TS28, immunohistochemistry) PMID:25866766
- Zic1 (zinc finger protein of the cerebellum 1): (TS25, RNA in situ) PMID:14667578; (TS28, immunohistochemistry) PMID:21937600; 2 more
- Apex1: (TS26, RNA in situ) PMID:7656403; (TS27, RNA in situ) PMID:7656403; 1 more
- Scrt2: (TS28, RNA in situ) PMID:16773660
- Nova2: (TS27, immunohistochemistry) PMID:9789075; (TS27, RNA in situ) PMID:9789075
- Mecp2: (TS28, RNA in situ) PMID:15917271
- Rpl15: (TS28, RNA in situ) PMID:15226823
- Msi2: (TS27, immunohistochemistry) PMID:11588182; (TS28, immunohistochemistry) PMID:11588182
- Lnx2: (TS28, RNA in situ) PMID:11922143
- Pafah1b3 (platelet-activating factor acetylhydrolase, isoform 1b, subunit 3): (TS28, RNA in situ) PMID:22522921
- Tonsl: (TS28, RNA in situ) PMID:15226823
- Elmo2: (TS27, RNA in situ) PMID:16443196
- Dscaml1: (TS27, RNA in situ) PMID:12051741
- Ephb2: (TS27, RNA in situ) PMID:15044550
- Rfc3: (TS28, RNA in situ) PMID:15226823
